Amino Acid Metabolism, Inherited Disorders
Homo sapiens, Harmonizome dataset DisGeNET Gene-Disease Associations

Link: https://www.disgenet.org/browser/0/1/0/C0750905
Set type: disease
Association: gene-disease associations curated from genetic association studies
Measurement: genetic association by data aggregation from genome-wide association and other genetic association studies

Genes (13):
- EIF2AK4 (eukaryotic translation initiation factor 2 alpha kinase 4)
- AHCY (adenosylhomocysteinase)
- D2HGDH (D-2-hydroxyglutarate dehydrogenase)
- SLC7A7 (solute carrier family 7 member 7)
- XPC (XPC complex subunit, DNA damage recognition and repair factor)
- ARG1 (arginase 1)
- ALDH6A1 (aldehyde dehydrogenase 6 family member A1)
- SECISBP2 (SECIS binding protein 2)
- GCLC (glutamate-cysteine ligase catalytic subunit)
- GAMT (guanidinoacetate N-methyltransferase)
- PRODH (proline dehydrogenase 1)
- MAT1A (methionine adenosyltransferase 1A)
- PSPH (phosphoserine phosphatase)
